Organism: Mus musculus
Source: singleCellBase
Tissue: Lung

Markers, PMID 32392463 (7):
Cd81, Dpp4, Flt3, Gcsam, Irf8, Xcr1, Zbtb46

Markers, PMID 30283141 (3):
Cd24a, Cd68, Itgax

Markers, PMID 30318149 (1):
- Siglech (sialic acid binding Ig-like lectin H)

Markers, PMID 31391335 (3):
Ccl17, Cxcl16, Siglech

Markers, PMID 32101596 (5):
Siglech, Cd300c, Cd74, Cd209b, Cd209a

Markers, PMID 32317643 (2):
- Cd86 (CD86 antigen)
- Itgae (integrin alpha E, epithelial-associated)

Markers, PMID 32392463 (3):
Cd209a Sirpa S100a4

Markers, PMID 32392463 (6):
- Ncoa7 (nuclear receptor coactivator 7)
- Nudt17 (nudix hydrolase 17)
- Cd81 (CD81 antigen)
- Gcsam (germinal center associated, signaling and motility)
- Ccr7 (C-C motif chemokine receptor 7)
- Laptmb4

Markers, PMID 32392463 (5):
Anxa3, Ccr7, Cdc42ep3, Nudt17, S100a4

Markers, PMID 32392463 (2):
- Mki67 (antigen identified by monoclonal antibody Ki 67)
- Stmn1 (stathmin 1)

Markers, PMID 32392463 (3):
- Irf4 (interferon regulatory factor 4)
- Irf8 (interferon regulatory factor 8)
- Fcgr1 (Fc receptor, IgG, high affinity I)

Markers, PMID 32473656 (12):
- Batf3 (basic leucine zipper transcription factor, ATF-like 3)
- Cd14 (CD14 antigen)
- Cd163 (CD163 antigen)
- Cd300e (CD300E molecule)
- Clec9a (C-type lectin domain family 9, member a)
- Csf1r (colony stimulating factor 1 receptor)
- Itgae (integrin alpha E, epithelial-associated)
- Itgam (integrin alpha M)
- Krt79 (keratin 79)
- Lyz1 (lysozyme 1)
- Mafb (MAF bZIP transcription factor B)
- Msr1 (macrophage scavenger receptor 1)

Markers, PMID 32816604 (5):
- Ptprc (protein tyrosine phosphatase receptor type C)
- Cd19 (CD19 antigen)
- Lyz2 (lysozyme 2)
- Itgax (integrin alpha X)
- Cd3e (CD3 antigen, epsilon polypeptide)

Markers, PMID 32816604 (5):
- Lyz2 (lysozyme 2)
- Ptprc (protein tyrosine phosphatase receptor type C)
- Itgax (integrin alpha X)
- Cd19 (CD19 antigen)
- Cd3e (CD3 antigen, epsilon polypeptide)

Cell type: Dendritic cells, Lung
Subtypes: Non-migratory cDC1; Non-migratory cDC2s; Migratory cDC1s; Migratory cDC2s; Proliferating DC; Inf-cDC2s
Papers: Inflammatory Type 2 CDCs Acquire Features of CDC1s and Macrophages to Orchestrate Immunity to Respiratory Virus Infection | Single-cell transcriptomics of 20 Mouse organs creates a Tabula Muris | Lung Single-Cell Signaling Interaction Map Reveals Basophil Role in Macrophage Imprinting | High-dimensional analysis reveals a pathogenic role of inflammatory monocytes in experimental diffuse alveolar hemorrhage | Two waves of pro-inflammatory factors are released during the influenza A virus (IAV)- driven pulmonary immunopathogenesis
